# mitochondrial DNA depletion syndrome 2

Organism: Danio rerio
Source: Alliance of Genome Resources disease annotations
Evidence codes: IEA electronic annotation

A mitochondrial DNA depletion syndrome that is characterized by childhood onset of muscle weakness associated with depletion of mtDNA in skeletal muscle, and has material basis in autosomal recessive inheritance of homozygous or compound heterozygous mutation in the mitochondrial thymidine kinase gene on chromosome 16q21.

Associated genes (1):
- tk2 (thymidine kinase 2): implicated via orthology, IEA based on TK2 (Hsa), Tk2 (Mmu)

Identifier: DOID:0080120
Synonyms: mitochondrial DNA depletion myopathy, TK2-related; mitochondrial DNA depletion syndrome 2 (myopathic type); MTDPS2; TK2-related mitochondrial DNA depletion syndrome, myopathic form
Parent terms: is a autosomal recessive disease; is a Mitochondrial DNA Depletion Syndrome, Myopathic Form
